Organism: Drosophila melanogaster
Source: Alliance of Genome Resources disease annotations
Evidence codes: IEA electronic annotation

Associated genes (5):
- eIF2Bgamma (eukaryotic translation initiation factor 2B subunit gamma): implicated via orthology, IEA based on eif2b3 (Dre)
- eIF2Bdelta (eukaryotic translation initiation factor 2B subunit delta): implicated via orthology, IEA based on Eif2b4 (Mmu), GCD2 (Sce)
- eIF2Bbeta (eukaryotic translation initiation factor 2B subunit beta): implicated via orthology, IEA based on EIF2B2 (Hsa), GCD7 (Sce)
- eIF2Bepsilon (eukaryotic translation initiation factor 2B subunit epsilon): implicated via orthology, IEA based on EIF2B5 (Hsa), Eif2b5 (Mmu), GCD6 (Sce), eif2b5 (Dre)
- eIF2Balpha (eukaryotic translation initiation factor 2B subunit alpha): implicated via orthology, IEA based on GCN3 (Sce)

Disease: leukoencephalopathy with vanishing white matter
A leukodystrophy characterized by variable neurologic features resulting from deficiency in astrocyte maturation, including progressive cerebellar ataxia, spasticity, and cognitive impairment associated with white matter lesions on brain imaging with onset from early infancy to adulthood.
Identifier: DOID:0060868
Synonyms: CACH; CACH/VWM; childhood ataxia with central nervous system hypomyelination; childhood ataxia with central nervous system hypomyelinization; VANISHING WHITE MATTER DISEASE; vanishing white matter leukodystrophy
Parent terms: is a autosomal recessive disease; is a leukodystrophy; is a ovarian disease; is a Leukoencephalopathies
Child terms with annotated genes: leukoencephalopathy with vanishing white matter 5 (1); leukoencephalopathy with vanishing white matter 4 (1); leukoencephalopathy with vanishing white matter 3 (1); leukoencephalopathy with vanishing white matter 2 (1); leukoencephalopathy with vanishing white matter 1 (1)
